iModulon: crp KO-1 iModulon
Species: Escherichia coli K-12 MG1655
Database: iModulonDB, dataset precise1k
Function: crp KO and compensatory regulatory changes
Category: Uncharacterized
Method: independent component analysis of an RNA expression compendium
Expression variance explained: 0.49%

Member genes:
- gcd (b0124): quinoprotein glucose dehydrogenase [Carbohydrate transport and metabolism]
- tsx (b0411): nucleoside-specific channel-forming protein Tsx [Cell wall/membrane/envelope biogenesis]
- rhlE (b0797): ATP-dependent RNA helicase RhlE [Nucleotide transport and metabolism]
- ybiJ (b0802): DUF1471 domain-containing protein YbiJ [Function unknown]
- ybiV (b0822): sugar phosphatase [Function unknown]
- bhsA (b1112): DUF1471 domain-containing multiple stress resistance outer membrane protein BhsA [Cell wall/membrane/envelope biogenesis]
- yneE (b1520): conserved inner membrane protein YneE [Function unknown]
- ydeA (b1528): L-arabinose exporter [Amino acid transport and metabolism]
- ydhP (b1657): putative transporter YdhP [Amino acid transport and metabolism]
- ydiH (b1685): protein YdiH [Function unknown]
- yedJ (b1962): putative HD superfamily phosphohydrolase YedJ [Function unknown]
- yedR (b1963): putative inner membrane protein
- guaB (b2508): inosine 5'-monophosphate dehydrogenase [Nucleotide transport and metabolism]
- raiA (b2597): stationary phase translation inhibitor and ribosome stability factor [Translation, ribosomal structure and biogenesis]
- mscS (b2924): small conductance mechanosensitive channel MscS [Cell wall/membrane/envelope biogenesis]
- yhcN (b3238): DUF1471 domain-containing stress-induced protein YhcN [Function unknown]
- crp (b3357): DNA-binding transcriptional dual regulator CRP [Transcription]
- tsgA (b3364): putative transporter TsgA [Carbohydrate transport and metabolism]
- pck (b3403): phosphoenolpyruvate carboxykinase (ATP) [Nucleotide transport and metabolism]
- nepI (b3662): purine ribonucleoside exporter [Amino acid transport and metabolism]
- psiE (b4030): putative phosphate starvation-inducible protein [Function unknown]
- yjcB (b4060): uncharacterized protein YjcB [Function unknown]
- proP (b4111): osmolyte:H(+) symporter ProP [Amino acid transport and metabolism]
- arcA (b4401): DNA-binding transcriptional dual regulator ArcA [Transcription]
